RUNX2 (RUNX family transcription factor 2)
Homo sapiens, DoRothEA

Confidence scale: A (highest, curated) to E (lowest, predicted from motifs or co-expression)

Confidence C, negative mode of regulation (1):
ESR1

Confidence C, positive mode of regulation (64):
AFF3 ALCAM AMPD3 ANKRD44 APP ATP8B4 CACNA1C CBLB CDH11 CHN2 COL14A1 CSGALNACT1 CUEDC1 DOCK10 DOCK2 DPYD ETS1 FARP1 FAT1 GLI3 GRAMD2B GULP1 HMCN1 IBSP ITGBL1
ITPR1 KIAA1217 LGALS3 LRIG1 MAPKAP1 MET MICAL2 MID1 MMP13 MRPS27 MYOF NABP1 NEDD4L NRG1 OSBPL3 PACSIN2 PAPPA PBX1 PIP4K2A PLCB1 PPARG PSD3 PTK2 PTPRM RBMS3
RFTN1 RUNX1 SEMA5A SVIL TBXAS1 TCF4 TENM2 TIAM2 TLE4 TNS1 TPRG1 TSPAN5 WIPF1 WNT5B
